Compounds and their targets, Probes & Drugs
Organism: Homo sapiens

PD134795: DPP8 (covalent; biochemical pActivity 4.32); DPP4 (covalent)
PD134807: DPP8 (covalent; biochemical pActivity 4.37); DPP4 (covalent; biochemical pActivity 5.38); DPP7 (biochemical pActivity 4.11)
PD134802: DPP8 (covalent; biochemical pActivity 4.44); DPP4 (covalent)
PD134829: DPP8 (covalent; biochemical pActivity 4.6); DPP4 (covalent; biochemical pActivity 4.8); DPP7 (biochemical pActivity 4.1)
PD134800: DPP8 (covalent; biochemical pActivity 4.61); DPP4 (covalent)
PD134793: DPP8 (covalent; biochemical pActivity 4.9); DPP4 (covalent)
PD134796: DPP8 (covalent; biochemical pActivity 4.9); DPP4 (covalent)
PD134817: DPP8 (covalent; biochemical pActivity 5.07); DPP4 (covalent; biochemical pActivity 5.32)
PD134819: DPP8 (covalent; biochemical pActivity 5.09); DPP4 (covalent)
PD134809: DPP8 (covalent; biochemical pActivity 5.59); DPP7 (biochemical pActivity 4.07); DPP4 (covalent; biochemical pActivity 5.1)
PD134805: DPP8 (covalent; biochemical pActivity 5.68); DPP4 (covalent)
PD134798: DPP8 (covalent; biochemical pActivity 6.2); DPP4 (covalent)
ICeD-2: DPP8 (inhibitor; biochemical pActivity 7.62); DPP9 (inhibitor; biochemical pActivity 9.05)
PD129370: DPP9 (biochemical pActivity 6.5); DPP4 (biochemical pActivity 6.34); DPP8 (biochemical pActivity 6.66)
DPP-IV-IN-2: DPP9 (biochemical pActivity 6.78); DPP8 (biochemical pActivity 6.83)
tominostat: DPP9 (inhibitor; biochemical pActivity 6.59); DPP8 (inhibitor; biochemical pActivity 7.49)
cpd 1: DPP9 (inhibitor; biochemical pActivity 7.28; cellular pActivity 6.49); FAP (biochemical pActivity 5.66); DPP8 (inhibitor; biochemical pActivity 7.85; cellular pActivity 6.74)
compound 42 [PMID: 37721854]: DPP9 (inhibitor; biochemical pActivity 8.47); DPP8 (inhibitor; biochemical pActivity 6.22)
LK-60: DPRE1 (biochemical pActivity 4.6)
BTZ-043: DPRE1 (covalent)
PD169827: DPRE1 (covalent; biochemical pActivity 5.9)
PD169824: DPRE1 (covalent; biochemical pActivity 5.91)
PD169826: DPRE1 (covalent; biochemical pActivity 6.41)
PD169825: DPRE1 (covalent; biochemical pActivity 6.7)
PD169828: DPRE1 (covalent; biochemical pActivity 6.85)
PD193199: DPRE1 (inhibitor; covalent)
PD193507: DPRE1 (inhibitor; covalent)
PD193687: DPRE1 (inhibitor; covalent)
PD193696: DPRE1 (inhibitor; covalent)
Macozinone: DPRE1 (inhibitor; covalent; biochemical pActivity 7.92; cellular pActivity 8.0; drug target); CYP2C19 (biochemical pActivity 5.42)
Tegafur-uracil: DPYD (antagonist); TYMS (antagonist)
PD007432: DPYD (inhibitor)
PD060174: DPYD (inhibitor)
RO0094889: DPYD (inhibitor)
ENILURACIL: DPYD (inhibitor, modulator; covalent; biochemical pActivity 7.85; drug target); XDH (inhibitor)
PD006817: DPYD (inhibitor; covalent; biochemical pActivity 6.66)
chloramphenicol succinate: DRAA (inhibitor)
PD133417: DRD1
PD150453: DRD1
PD150454: DRD1
